# Metabolism of amino acids and derivatives

Organism: Homo sapiens
Source: miEAA, miRPathDB Reactome mature

microRNAs (24):
hsa-let-7a-5p hsa-miR-100-5p hsa-miR-1180-3p hsa-miR-1260b hsa-miR-16-5p hsa-miR-186-5p hsa-miR-193b-3p hsa-miR-323b-5p hsa-miR-324-3p hsa-miR-324-5p hsa-miR-331-3p hsa-miR-410-5p hsa-miR-4433a-5p hsa-miR-4477a hsa-miR-484 hsa-miR-494-5p hsa-miR-499a-5p hsa-miR-615-3p hsa-miR-6508-5p hsa-miR-652-3p hsa-miR-653-5p hsa-miR-744-5p hsa-miR-92a-3p hsa-miR-99a-5p
